GO term: C-acetyltransferase activity
Species: Drosophila melanogaster
Database: Gene Ontology annotations
Description: Catalysis of the transfer of an acetyl group to a carbon atom on the acceptor molecule.
Identifier: GO:0016453
Parent terms: is a acetyltransferase activity
Child terms with annotated genes: acetyl-CoA C-acetyltransferase activity (4); glycine C-acetyltransferase activity (1)
Aspect: molecular function
Evidence codes: ISS sequence or structural similarity

Genes annotated directly (1):
- Acat1 (Acetyl-CoA acetyltransferase 1): enables, ISS

Further genes annotated to more specific terms (4):
- Acat2 (Acetyl-CoA acetyltransferase 2)
- Gcat (Glycine C-acetyltransferase)
- Mtpbeta (Mitochondrial trifunctional protein beta subunit)
- yip2 (yippee interacting protein 2)
